Organism: Homo sapiens
Source: Harmonizome dataset DisGeNET Gene-Disease Associations
Set type: disease
Association: gene-disease associations curated from genetic association studies
Measurement: genetic association by data aggregation from genome-wide association and other genetic association studies

Genes (22):
- CALCA (calcitonin related polypeptide alpha)
- SYK (spleen associated tyrosine kinase)
- SH3BP2 (SH3 domain binding protein 2)
- USP6 (ubiquitin specific peptidase 6)
- PSTPIP2 (proline-serine-threonine phosphatase interacting protein 2)
- PCNA (proliferating cell nuclear antigen)
- TNFSF11 (TNF superfamily member 11)
- FGFR3 (fibroblast growth factor receptor 3)
- CD68 (CD68 molecule)
- SRC (SRC proto-oncogene, non-receptor tyrosine kinase)
- SH3BP5 (SH3 domain binding protein 5)
- NFATC1 (nuclear factor of activated T cells 1)
- BAMBI (BMP and activin membrane bound inhibitor)
- CA2 (carbonic anhydrase 2)
- TNKS (tankyrase)
- PLEK (pleckstrin)
- TNF (tumor necrosis factor)
- PLCG2 (phospholipase C gamma 2)
- PTPN11 (protein tyrosine phosphatase non-receptor type 11)
- CTSK (cathepsin K)
- SERPINE1 (serpin family E member 1)
- RAC1 (Rac family small GTPase 1)

Gene set: Cherubism
OMIM mapping confirmed by DO. [SN]. (Human Disease Ontology, DOID_1856)
Link: https://www.disgenet.org/browser/0/1/0/C0008029
